Set: Human - PBMC - L3 - Naive Regulatory T
Species: Homo sapiens
Database: Harmonizome dataset HuBMAP Azimuth Cell Type Annotations
Set type: cell type
Association: gene-cell type associations by differential expression of gene across cell types
Measurement: gene expression by RNA-seq

Genes (9):
- NCOR2 (nuclear receptor corepressor 2)
- CD4 (CD4 molecule)
- LDHB (lactate dehydrogenase B)
- FOXP3 (forkhead box P3)
- TOMM7 (translocase of outer mitochondrial membrane 7)
- IL2RA (interleukin 2 receptor subunit alpha)
- CCR7 (C-C motif chemokine receptor 7)
- LEF1 (lymphoid enhancer binding factor 1)
- RTKN2 (rhotekin 2)
